# negative regulation of telomere maintenance

Organism: Saccharomyces cerevisiae S288C
Source: Gene Ontology annotations
Aspect: biological process
Evidence codes: IMP mutant phenotype

Any process that stops, prevents, or reduces the frequency, rate or extent of a process that affects and monitors the activity of telomeric proteins and the length of telomeric DNA.

Genes annotated directly (2):
- MTE1 (Mte1p): involved in, IMP PMID:26966248
- TEN1 (Ten1p): involved in, IMP PMID:19532124

Further genes annotated to more specific terms (4):
- PIF1 (DNA helicase PIF1)
- PXR1 (telomerase inhibitor)
- STN1 (Stn1p)
- TBF1 (Tbf1p)

Identifier: GO:0032205
Synonyms: down regulation of telomere maintenance; down-regulation of telomere maintenance; downregulation of telomere maintenance
Parent terms: is a regulation of telomere maintenance; is a negative regulation of DNA metabolic process; is a negative regulation of chromosome organization
Regulates: negatively regulates telomere maintenance
Child terms with annotated genes: negative regulation of telomere maintenance via telomere lengthening (4)
